Organism: Homo sapiens
Source: ChIP-Atlas target genes
Method: ChIP-seq peaks within 5 kb of the transcription start site, averaged over public experiments; at most 1,000 genes are listed

Genes ranked by mean peak score (4):
MAMDC2 OR2T1 DUX4 CCN1

Factor: ERH (ERH mRNA splicing and mitosis factor)
